PMC1479340-1471-2164-7-107-S2.xls-p15runA10000-ATF2 ATF2
Homo sapiens, Enrichr library Rummagene transcription factors

Study: PMC1479340
Set type: gene sets mined from supplementary tables of open-access papers
Resource: https://rummagene.com/

Genes (15):
- ACOT7 (acyl-CoA thioesterase 7)
- ATF2 (activating transcription factor 2)
- ATF3 (activating transcription factor 3)
- ATF4 (activating transcription factor 4)
- ATF6 (activating transcription factor 6)
- BATF (basic leucine zipper ATF-like transcription factor)
- CEBPA (CCAAT enhancer binding protein alpha)
- CEBPG (CCAAT enhancer binding protein gamma)
- CREB1 (cAMP responsive element binding protein 1)
- CREB3L1 (cAMP responsive element binding protein 3 like 1)
- FOS (Fos proto-oncogene, AP-1 transcription factor subunit)
- JUN (Jun proto-oncogene, AP-1 transcription factor subunit)
- NFE2 (nuclear factor, erythroid 2)
- NFIL3 (nuclear factor, interleukin 3 regulated)
- XBP1 (X-box binding protein 1)
